tRNA-specific adenosine deaminase activity
Xenopus tropicalis, Gene Ontology annotations

Catalysis of the reaction: adenosine + H2O = inosine + NH4+, in a tRNA molecule.

Identifier: GO:0008251
Synonyms: tRNA-adenosine deaminase activity
Parent terms: is a adenosine deaminase activity; is a catalytic activity, acting on a tRNA
Child terms with annotated genes: tRNA-specific adenosine-37 deaminase activity (1); tRNA-specific adenosine-34 deaminase activity (1)
Aspect: molecular function
Evidence codes: IBA biological aspect of ancestor; IEA electronic annotation; ISS sequence or structural similarity

Genes annotated directly (2):
- adat1 (adenosine deaminase, tRNA-specific 1): enables, ISS
- adat2 (adenosine deaminase, tRNA-specific 2): enables, IEA

Genes annotated directly: enables, IBA (6):
adarb1 sco2 adar adad2 adad1 adarb2
